Organism: Macaca mulatta
Source: Gene Ontology annotations
Aspect: biological process
Evidence codes: IBA biological aspect of ancestor; IEA electronic annotation

Genes annotated directly (2):
- DYSF (dysferlin): involved in, IBA
- MYOF (myoferlin): involved in, IBA

Genes annotated directly: involved in, IEA (20):
- A0A1D5QK65
- A0A5F8A6J7
- ANO5 (anoctamin 5)
- CHMP1B (charged multivesicular body protein 1B)
- CHMP2A (charged multivesicular body protein 2A)
- CHMP2B (charged multivesicular body protein 2B)
- CHMP3 (charged multivesicular body protein 3)
- CHMP4A (charged multivesicular body protein 4A)
- CHMP4B (charged multivesicular body protein 4B)
- CHMP4C (charged multivesicular body protein 4C)
- CHMP5 (charged multivesicular body protein 5)
- CHMP6 (charged multivesicular body protein 6)
- CHMP7 (charged multivesicular body protein 7)
- MYH9 (myosin heavy chain 9)
- RAB3A (RAB3A, member RAS oncogene family)
- SMPD1 (sphingomyelin phosphodiesterase 1)
- SYT11 (synaptotagmin 11)
- SYT7 (synaptotagmin 7)
- TM9SF1 (transmembrane 9 superfamily member 1)
- TSPAN6 (tetraspanin 6)

GO term: plasma membrane repair
The resealing of a cell plasma membrane after cellular wounding due to, for instance, mechanical stress.
Identifier: GO:0001778
Parent terms: is a plasma membrane organization; part of wound healing
